GO term: protein disulfide isomerase activity
Species: Xenopus tropicalis
Database: Gene Ontology annotations
Description: Catalysis of the rearrangement of both intrachain and interchain disulfide bonds in proteins.
Identifier: GO:0003756
Synonyms: disulphide bond formation; protein disulfide-isomerase; protein disulphide isomerase activity; protein thiol-disulfide exchange; protein thiol-disulphide exchange
Parent terms: is a intramolecular oxidoreductase activity, transposing S-S bonds; is a catalytic activity, acting on a protein
Aspect: molecular function
Evidence codes: IBA biological aspect of ancestor; IEA electronic annotation

Genes annotated directly (3):
- erp44 (endoplasmic reticulum protein 44): enables, IBA
- qsox1 (quiescin sulfhydryl oxidase 1): enables, IBA
- qsox2 (quiescin sulfhydryl oxidase 2): enables, IBA

Genes annotated directly: enables, IEA (5):
- tmx1 (thioredoxin-related transmembrane protein 1)
- creld1 (cysteine rich with EGF-like domains 1)
- tmx3 (thioredoxin-related transmembrane protein 3)
- pdia6 (protein disulfide isomerase family A member 6)
- pdilt (protein disulfide isomerase-like, testis expressed)

Genes annotated directly: enables, IEA; IBA (5):
pdia4 pdia3 p4hb pdia5 txndc5

Shown not to apply (1):
- pdia2 (protein disulfide isomerase family A member 2): enables, IBA
